Organism: Mus musculus
Source: Mouse Genome Informatics, Mammalian Phenotype annotations of single-gene genotypes

Genes whose perturbation gives this phenotype (1):
- Tnnt1 (troponin T1, skeletal, slow): Tnnt1<tm1.2Jin>/Tnnt1<tm1.2Jin> PMID:24445317

Further genes annotated to more specific terms (94):
Inhba, Cacna2d2, Ighmbp2, Ar, Tcf15, Mtor, Dnajb4, Scn4a, Wfikkn2, Morc2a, Slc6a6, Lmod3, Sgcg, Hnrnpa1, Tcap, Hat1, Slc6a8, Stim1, Barx2, Clp1, Myh3, Rrm2b, Col12a1, Cfap276, Notch3,
Magel2, uns, Wasf1, Fst, Zfp106, Pax7, Itga7, Ryr1, Vegfa, Nos1, nad, Lamc1, Rb1, Ndrg1, Trim55, Chat, Insr, Dnm2, Clcc1, Vapb, Prmt7, Slc18a3, Tgfa, Hoxb2, Mtm1,
Inhbb, Hoxc10, Trdn, Des, Asah1, Hspg2, Bub1b, Acta1, Col6a3, Ttn, Plaa, Mstn, Synm, 2310065F04Rik, Vps54, Pabpn1, Myh4, Ttpa, Efemp1, Ldb3, Tmem263, Col13a1, Scyl1, B4gat1, Rps6kb1,
H6pd, Ndnf, Mdga2, Agrn, Chrne, Tmem182, Mir92b, Tardbp, Wfikkn1, Mirc6, Nf1, Zbed6, Ppargc1a, Selenon, Pla2g6, Als2, Dmd, Col6a1, R3hdml

Phenotype: abnormal skeletal muscle size
anomaly in the size of the striated muscle fibers connected at either or both extremities with the bony framework of the body
Identifier: MP:0009458
Parent terms: is a abnormal skeletal muscle mass
Child terms with annotated genes: increased skeletal muscle size (16); abnormal skeletal muscle weight (30); decreased skeletal muscle size (82)
